# TP63 (tumor protein p63)

Organism: Homo sapiens
Source: ChEA3 tissue library, upper GI
Content: genes co-expressed with the factor in samples of this tissue

Co-expressed genes (300):
OASL, TRIB3, WARS1, MMP1, KRT5, EMX1, YWHAZ, DDX60, RPSAP63, ASS1, ATP1A1, SERPINB5, SLC7A5, ASS1P11, COL17A1, RP11-146E13.5, PABPC1, PSAT1, BTBD16, SUMF2, PKP1, ITGA6, LLFOS-48D6.2, FZD6, PAX7,
JAG1, CD44, KRT74, WNT10A, B4GALT5, ST6GALNAC2, RPL8, PCK2, BNC1, IFNL1, RP11-382M14.1, KLRG2, SLC3A2, OR9K1P, SLC38A2, PADI3, SLC1A3, XPOT, RP11-317N8.4, ASS1P9, EEF1A1P34, RP11-676M6.1, TMED10P2, RP11-216L13.17, TEX19,
LCN1P1, RP11-262H14.5, SACK1H, RP3-323B6.1, STK24P1, RPL7AP58, MARS1, RCC2, GARS1, SLC1A5, PRKAG3, SYPL1, H1-0, RPL7A, AARS1, SNX5P1, PDLIM1P1, WNT3A, ISG15, GJA3, AC002310.11, PSME2P2, CCDC187, RP4-734P14.4, TSSK6,
RP13-254B10.1, TBL1Y, KCNJ5-AS1, H2BW1, VN1R20P, CDH3, PRNP, DUSP5P1, SHMT2, SCD, RP11-807H22.5, WDR45BP1, OR7C2, ESRP1, RP3-525L6.2, PDLIM1, LAMB3, ANXA8, LAMA5, HOXD13, GLUD1, RP11-630I5.1, SSTR5, VAX2, RP11-336N8.2,
CDC25B, LY6E, MMP14, RP11-989E6.13, SCDP1, RPL13P, GPC1, CD109, ASNSP1, RP11-815J4.7, CAPN1, RP11-434D2.11, FGFBP1, CTB-162E12.1, FAM53A, AJUBA, AC005336.4, MTSS2, ADGRG1, EGFR, MYC, ASNS, CTD-2054N24.1, ASS1P5, FOXN1,
SLC7A1, ULBP3, FGF21, RP11-137J7.3, SUMO1P3, JUP, RPL4P1, SAR1AP1, KCNH4, IRX4, HMX1, RSU1P1, PGK1P2, PEDS1-UBE2V1, POTEF, EIF5AP4, ITGB4, ALG1L6P, TNS4, YWHAZP4, GRHL2, ST13P4, NEK2P4, HOXC10, GJB3,
YWHAZP2, IRX2-DT, HNRNPA3P12, IRAK1, UGT1A3, AL021546.6, RP11-5P18.10, LMNA, HNRNPK, SLC9A3P2, NECTIN1, KRT8P20, GEMIN8P4, RP11-274B21.4, KLF5, CYP51A1P1, RP11-104D3.2, HOXD11, CDK7P1, SNRPFP1, EIF4A1P4, ARTN, AQP3, HNRNPA1P32, SLC25A6P5,
PCSK9, CCDC71, RP11-493L12.6, SETP14, KRT16P4, FOXE1, TKT, RP11-61N20.3, RP11-700P18.1, MMP10, NONO, ZNF572, TMEM278, SLC7A8, PTBP3, RP5-961K14.1, BTBD10P1, CALML6, PSPH, LAP3P2, RP11-494M8.1, FBXW11P1, YWHAG, ELF4, RPL4,
HNRNPA1P26, HNRNPA3P10, MMP13, FERMT1, TVP23C-CDRT4, RP11-423F24.3, CTD-2033A16.2, GAPDH, XRCC6P5, CAV2, RP11-343C2.11, ALX4, TMEM250, CROCCP1, ABHD17AP4, ATXN2L, RANGAP1, GAA, WNT7B, SAPCD2, TOP1MT, CTC-308K20.3, TAS2R38, ADORA2B, TFAP2C,
PKDREJ, MICALL1, CHAC1, KRT8P18, SLC16A1, KRT17P3, HOXD12, AHCY, TSSK5P, ANO1, IFIT3, TLX1, CELSR2, ADCY7, SLC25A5P5, POM121, ACKR3, ATP1B3, MROH6, DHCR24, OAS3, FOXM1, EIF4H, BCAM, PACSIN3,
LTBR, PKM, SREBF1, EIF4A1P10, C1QL4, RP11-540B6.2, LHX3, DDX50P2, AC018641.7, APH1A, CPNE1, KLK8, DEFB126, HOXC13, KRT9, PLS3, TRIM6-TRIM34, SLC25A5, RP11-267D19.2, UBQLN1, RP11-280O24.3, DHX9P1, RP11-219G10.1, RP11-244F12.1, CNOT1,
TPD52L2, EN1, SLC25A43, EIF4A1P7, RBMY2JP, RAD1P2, LAD1, NGEF, RPL23AP10, IARS1, ALDOAP2, TTLL12, LRRC8D, RPS2P5, MAPK6, PSMC1P2, COL6A4P1, HSPE1-MOB4, HNRNPKP1, TIGD3, RP11-598P20.3, CLSTN1, PRPS1P2, SLC25A6, ARHGAP23
